Gene list: Platelet Thrombus
Species: Homo sapiens
Database: Harmonizome dataset DisGeNET Gene-Disease Associations
Link: https://www.disgenet.org/browser/0/1/0/C0333209
Set type: disease
Association: gene-disease associations curated from genetic association studies
Measurement: genetic association by data aggregation from genome-wide association and other genetic association studies

Genes (16):
GP6 COX8A P2RY12 FERMT3 BTK SVIL PXN ITGB3 CTSG PLG ADAMTS13 VWF GJA4 VTN ENTPD1 F3
